Organism: Homo sapiens
Source: DSigDB
Evidence: ChEMBL activity

Targets (8):
- JUN (Jun proto-oncogene, AP-1 transcription factor subunit)
- CYP2C9 (cytochrome P450 family 2 subfamily C member 9): Potency 5011.9 nM
- CFL1 (cofilin 1)
- TP53 (tumor protein p53)
- CYP2C19 (cytochrome P450 family 2 subfamily C member 19): Potency 12589.3 nM
- CYP3A4 (cytochrome P450 family 3 subfamily A member 4)
- CYP1A2 (cytochrome P450 family 1 subfamily A member 2): AC50 5011.87 nM
- CDK1 (cyclin dependent kinase 1)

Compound: fenofibrate
